Organism: Homo sapiens
Source: miEAA, GO Annotations mature

microRNAs (2):
hsa-miR-657, hsa-miR-361-5p

microRNA set: regulation of inflammatory response (GO:0050727)
